Organism: Homo sapiens
Source: Harmonizome dataset HMDB Metabolites of Enzymes
Set type: metabolite
Association: protein-metabolite associations by manual literature curation
Measurement: association by literature curation

Genes (108):
TRPC7, BRAF, PNPLA3, AGK, PRKCH, CDC42BPA, PRKCI, AKAP13, PLCB4, CDIPT, VAV2, DGKK, PLEKHM1, RAPGEF2, CDC42BPG, DGKA, RASGRP1, RASGRP2, TRPC3, KSR1, PLPP3, AWAT2, MOGAT1, DGAT1, PRKCQ,
TNS2, DGAT2L6, VAV3, TRPC6, DGKH, CIT, KSR2, DGAT2, DAGLA, ROCK2, MOGAT2, ARHGAP45, LIPE, PLCZ1, DGKI, RAF1, PNLIP, PLCG2, DGKD, PLCB1, PCYT1A, DAGLB, PGS1, PRKCA, MYO9B,
PRKCB, UNC13A, CDC42BPB, PNLIPRP1, LIPG, PITPNM1, PLCD1, RASSF1, PRKCZ, DGKB, DGKG, PNPLA4, PLCB2, PLPP2, PLCH1, PRKCD, SLC27A1, PNLIPRP3, PRKD1, PNPLA2, PRKCE, DEF8, DGKQ, CHPT1, PRKD2,
PLCE1, PLCG1, SGMS1, CDS1, RASGRP4, UNC13B, CDS2, LPL, PLEKHM3, GMIP, STAC3, DGKE, ROCK1, LIPC, PRKD3, ARHGAP29, AWAT1, PLCH2, LIPF, CEL, PLCD3, UNC13C, ARHGEF28, PLPP1, ARAF,
PRKCG, MOGAT3, PLCD4, ARHGEF2, SGMS2, GAL3ST1, PNLIPRP2, PLCB3

Set: DG(20:2n6/0:0/22:4n6)
Link: http://www.hmdb.ca/metabolites/HMDB56313
